GO term: protein refolding
Species: Mus musculus
Database: Gene Ontology annotations
Description: The process carried out by a cell that restores the biological activity of an unfolded or misfolded protein, using helper proteins such as chaperones.
Identifier: GO:0042026
Parent terms: is a protein folding
Aspect: biological process
Evidence codes: IBA biological aspect of ancestor; IDA direct assay; IEA electronic annotation; ISO sequence orthology; ISS sequence or structural similarity; TAS traceable author statement

Genes annotated directly (8):
- B2m (beta-2 microglobulin): acts upstream of or within, IDA (has input Mill1) PMID:16920948; IDA (has input Mill2) PMID:16920948
- Hsp90aa1 (heat shock protein 90, alpha (cytosolic), class A member 1): involved in, TAS PMID:12855682
- Hspa1a (heat shock protein family A (Hsp70) member 1A): involved in, ISS; IBA; ISO
- Hspa1b (heat shock protein family A (Hsp70) member 1B): involved in, ISS; IBA; ISO
- Hspa8 (heat shock protein family A (Hsp70) member 8): involved in, ISS; IBA; ISO
- Hspd1 (heat shock protein 1 (chaperonin)): involved in, IEA; ISO
- Sdf2 (stromal cell derived factor 2): involved in, IEA; ISO
- Sdf2l1 (stromal cell-derived factor 2-like 1): involved in, IEA; ISO

Genes annotated directly: involved in, IBA (9):
- Hspa5 (heat shock protein family A (Hsp70) member 5)
- Hspa13 (heat shock protein family A (Hsp70) member 13)
- Hspa14 (HSPA14, heat shock protein family A (Hsp70) member 14)
- Hspb1 (heat shock protein family B (small) member 1)
- Cryab (crystallin, alpha B)
- Hspa9 (heat shock protein family A (Hsp70) member 9)
- Cryaa (crystallin, alpha A)
- Hspb6 (heat shock protein family B (small) member 6)
- Hspb2 (heat shock protein family B (small) member 2)

Genes annotated directly: involved in, IBA; IEA; ISO (5):
Dnajb2, Dnaja2, Dnaja4, Hspa1l, Hspa2
